# POU6F2-AS2

Organism: Homo sapiens
Source: Enrichr library lncHUB lncRNA Co-Expression
Set type: genes whose expression correlates most with the named gene across public RNA-seq samples
Resource: https://amp.pharm.mssm.edu/lnchub/

Genes (100):
ACTL6A, ADAM17, ALG3, ANAPC1, ARL6IP6, BRIX1, BUB1, C12orf56, CBY2, CCNB2, CCT4, CDC45, CDCA4, CENPA, CHEK2, CIP2A, CKAP2L, CNGB3, CSE1L, DARS2, DBF4, DDIAS, DLGAP5, DSCC1, ECT2,
EIF3B, EIF4G1, ERCC6L, ESPL1, ESRP1, F11R, FANCE, FBXO45, FIGNL1, FZD6, G2E3, GJB7, GTF3C2, GTF3C3, HJURP, HOXA1, HROB, IGF2BP3, KCMF1, KIF14, KIF23, KLF5, KPNA4, LSG1, MAPK6,
MRPL3, NAA50, NCAPD2, NCAPH, NECTIN1, NIP7, NOL10, NUP37, OR56B4, ORC6, PDCD10, PEDS1, PERP, PKP1, PNO1, PNPT1, POU6F2, PSMD11, PSMD2, PTDSS1, PUS7, RACGAP1, RAD51, RFWD3, RIOK1,
RNASEH1, SACK1B, SELENOI, SKP2, SLC2A1, SLC30A6, SLC44A5, SPAST, STK31, STK35, TAS2R38, TDG, TET3, TP63, TTK, TUBA1C, UMPS, USP39, WDHD1, WDR43, WDR53, XPO1, XXYLT1, ZFP64, ZWILCH
